# Neurexin/syndecan/glycophorin C

Organism: Homo sapiens
Source: Harmonizome dataset InterPro Predicted Protein Domain Annotations
Set type: protein domain
Association: protein-protein domain associations by sequence similarity to domain signatures
Measurement: association by computational motif search

Genes (14):
CADM1, CADM2, CADM3, CADM4, CNTNAP1, CNTNAP2, GYPC, NRXN1, NRXN2, NRXN3, SDC1, SDC2, SDC3, SDC4

Link: https://www.ebi.ac.uk/interpro/entry/IPR003585
